Gene set: nucleoside triphosphate biosynthetic process
Species: Homo sapiens
Database: Harmonizome dataset GO Biological Process Annotations 2015
Description: The chemical reactions and pathways resulting in the formation of a nucleoside triphosphate, a compound consisting of a nucleobase linked to a deoxyribose or ribose sugar esterified with triphosphate on the sugar. (Gene Ontology, GO_0009142)
Link: http://amigo.geneontology.org/amigo/term/GO:0009142
Set type: biological process

Genes (60):
ADK, AK1, AK5, AK7, AK8, AK9, ALDOA, ATP5F1A, ATP5F1B, ATP5F1C, ATP5F1D, ATP5F1E, ATP5MC1, ATP5MC2, ATP5MC3, ATP5ME, ATP5MF, ATP5MG, ATP5MGL, ATP5PB, ATP5PD, ATP5PF, ATP5PO, ATP6V0A1, ATP6V0A2,
ATP6V0A4, CAD, CHCHD10, CMPK1, CMPK2, CTPS1, CTPS2, DMAC2L, DTYMK, LDHC, MT-ATP6, MT-ATP8, NIPSNAP2, NME1, NME3, NME4, NME5, NME6, NME7, NME8, NME9, PKLR, PRKAG2, RP2, SLC25A13,
STOML2, SURF1, TBPL1, TCIRG1, TGFB1, TYMS, UCK1, UCK2, UCKL1, VPS9D1
